# autosomal recessive osteopetrosis 2

Organism: Homo sapiens
Source: GenCC gene-disease validity submissions

Genes (1):
- TNFSF11 (TNF superfamily member 11): moderate (autosomal recessive, Ambry Genetics); definitive (autosomal recessive, ClinGen) PMID:9568710 PMID:10984520; strong (autosomal recessive, Genomics England PanelApp); strong (autosomal recessive, Labcorp Genetics (formerly Invitae)) PMID:17632511 PMID:23762088; 1 more

Identifier: MONDO:0009816
